# GPI anchor biosynthetic process

Organism: Drosophila melanogaster
Source: Gene Ontology annotations
Aspect: biological process
Evidence codes: IBA biological aspect of ancestor; IEA electronic annotation; IMP mutant phenotype; ISS sequence or structural similarity

The chemical reactions and pathways resulting in the formation of a glycosylphosphatidylinositol (GPI) anchor that attaches some membrane proteins to the lipid bilayer of the cell membrane. The phosphatidylinositol group is linked via the C-6 hydroxyl residue of inositol to a carbohydrate chain which is itself linked to the protein via an ethanolamine phosphate group, its amino group forming an amide linkage with the C-terminal carboxyl of the protein. Some GPI anchors have variants on this canonical linkage.

Genes annotated directly (14):
- Arv1 (ACAT-related protein required for viability 1): involved in, IBA
- CG15880 (uncharacterized protein): involved in, IBA
- CG7990 (uncharacterized protein): involved in, IBA
- PGAP2 (Post-GPI attachment to proteins 2): involved in, ISS; IBA
- PIG-A (Phosphatidylinositol glycan anchor biosynthesis class A): involved in, IEA; IBA; ISS PMID:12655644
- PIG-B (Phosphatidylinositol glycan anchor biosynthesis class B): involved in, IMP PMID:30266758; IBA; IEA
- PIG-C (Phosphatidylinositol glycan anchor biosynthesis class C): involved in, IMP PMID:23250212; IEA; IBA
- PIG-G (Phosphatidylinositol glycan anchor biosynthesis class G): acts upstream of or within, ISS | involved in, IEA; IBA
- PIG-L (Phosphatidylinositol glycan anchor biosynthesis class L): involved in, ISS; IEA
- PIG-P (Phosphatidylinositol glycan anchor biosynthesis class P): involved in, ISS; IBA
- PIG-Q (Phosphatidylinositol glycan anchor biosynthesis class Q): involved in, IEA; IBA; ISS PMID:12655644
- PIG-V (Phosphatidylinositol glycan anchor biosynthesis class V): involved in, IMP PMID:22575127; IMP PMID:23250212; IEA; ISS; 2 more
- PIG-X (Phosphatidylinositol glycan anchor biosynthesis class X): involved in, IEA; ISS
- PIG-Z (Phosphatidylinositol glycan anchor biosynthesis class Z): involved in, ISS; IBA; IEA

Genes annotated directly: involved in, IEA (5):
- PGAP3 (Post-GPI attachment to proteins 3)
- PGAP5 (Post-GPI attachment to proteins 5)
- PIG-K (Phosphatidylinositol glycan anchor biosynthesis class K)
- PIG-S (Phosphatidylinositol glycan anchor biosynthesis class S)
- PIG-U (Phosphatidylinositol glycan anchor biosynthesis class U)

Genes annotated directly: involved in, IEA; ISS; IBA (7):
- PIG-Wa (Phosphatidylinositol glycan anchor biosynthesis class W a)
- PIG-H (Phosphatidylinositol glycan anchor biosynthesis class H)
- PIG-M (Phosphatidylinositol glycan anchor biosynthesis class M)
- PIG-N (Phosphatidylinositol glycan anchor biosynthesis class N)
- PIG-Wb (Phosphatidylinositol glycan anchor biosynthesis class W b)
- PIG-F (Phosphatidylinositol glycan anchor biosynthesis class F)
- PIG-O (Phosphatidylinositol glycan anchor biosynthesis class O)

Genes annotated directly: involved in, IEA; IBA (5):
Mppe CG13978 CG6790 CG5342 CG4907

Identifier: GO:0006506
Synonyms: glycosylphosphatidylinositol biosynthesis; glycosylphosphatidylinositol biosynthetic process; GPI anchor anabolism; GPI anchor biosynthesis; GPI anchor formation; GPI anchor synthesis
Parent terms: is a GPI anchor metabolic process; is a glycolipid biosynthetic process; is a glycerophospholipid biosynthetic process; part of GPI anchored protein biosynthesis
